microRNA set: Slitrk2
Species: Mus musculus
Database: miEAA, miRTarBase mature

microRNAs (4):
mmu-miR-344d-3p, mmu-miR-344e-3p, mmu-miR-410-3p, mmu-miR-466l-3p
